negative regulation of B cell activation
Rattus norvegicus, Gene Ontology annotations

Any process that stops, prevents, or reduces the frequency, rate or extent of B cell activation.

Identifier: GO:0050869
Synonyms: down regulation of B cell activation; down-regulation of B cell activation; downregulation of B cell activation; negative regulation of B lymphocyte activation; negative regulation of B-cell activation; negative regulation of B-lymphocyte activation
Parent terms: is a regulation of B cell activation; is a negative regulation of lymphocyte activation
Regulates: negatively regulates B cell activation
Child terms with annotated genes: negative regulation of B cell proliferation (21); negative regulation of B cell differentiation (4); negative regulation of isotype switching (4)
Aspect: biological process
Evidence codes: IBA biological aspect of ancestor; IEA electronic annotation; IMP mutant phenotype; ISO sequence orthology

Genes annotated directly (6):
- Btk (Bruton tyrosine kinase): involved in, IMP PMID:25545336
- Foxj1 (forkhead box J1): involved in, ISO
- Laptm5 (lysosomal protein transmembrane 5): involved in, ISO
- Mir185 (microRNA 185): acts upstream of, ISO
- Samsn1 (SAM domain, SH3 domain and nuclear localization signals, 1): involved in, IBA; IEA; ISO
- Tnfaip3 (TNF alpha induced protein 3): involved in, IEA; ISO

Genes annotated directly: acts upstream of or within, ISO (4):
Bank1 Fas Inpp5d Tbc1d10c

Further genes annotated to more specific terms (26):
- Bcl6 (BCL6, transcription repressor)
- Cdkn2a (cyclin-dependent kinase inhibitor 2A)
- Sfrp1 (secreted frizzled-related protein 1)
- Cd24 (CD24 molecule)
- Cd300a (Cd300a molecule)
- Pkn1 (protein kinase N1)
- Il10 (interleukin 10)
- Parp3 (poly (ADP-ribose) polymerase family, member 3)
- Mnda (myeloid cell nuclear differentiation antigen)
- Casp3 (caspase 3)
- Pawr (pro-apoptotic WT1 regulator)
- Tnfrsf13b (TNF receptor superfamily member 13B)
- Prdm1 (PR/SET domain 1)
- Hmgb3 (high mobility group box 3)
- Fcgr2b (Fc gamma receptor 2B)
- Rc3h1 (ring finger and CCCH-type domains 1)
- Tnfrsf21 (TNF receptor superfamily member 21)
- Ndfip1 (Nedd4 family interacting protein 1)
- Atm (ATM serine/threonine kinase)
- Tyrobp (transmembrane immune signaling adaptor Tyrobp)
- Ctla4 (cytotoxic T-lymphocyte-associated protein 4)
- Foxp3 (forkhead box P3)
- Id2 (inhibitor of DNA binding 2)
- Lyn (LYN proto-oncogene, Src family tyrosine kinase)
- Btla (B and T lymphocyte associated)
- Flt3 (Fms related receptor tyrosine kinase 3)
